Organism: Mus musculus
Source: Rat Genome Database disease ontology annotations
Evidence codes: IMP mutant phenotype; ISO sequence orthology

Genes annotated directly (3):
- Cebpb (CCAAT/enhancer binding protein beta): severity, IMP PMID:26514342
- Prg2 (proteoglycan 2, bone marrow): severity, ISO PMID:28439450
- Gp1ba (glycoprotein 1b, alpha polypeptide): sexual dimorphism, ISO PMID:32724431

Further genes annotated to more specific terms (6):
- Lats1 (large tumor suppressor)
- Mecom (MDS1 and EVI1 complex locus)
- Lats2 (large tumor suppressor 2)
- Mlh1 (mutL homolog 1)
- Bap1 (Brca1 associated protein 1)
- Traf7 (TNF receptor-associated factor 7)

Disease: peritoneum cancer
An organ system cancer that is located in the peritoneum.
Identifier: DOID:1725
Synonyms: cancer of peritoneum
Parent terms: is a organ system cancer; is a Peritoneal Neoplasms
Child terms with annotated genes: peritoneal mesothelioma (4); peritoneal carcinoma (2)
